# Atypical Parkinsonism

Organism: Homo sapiens
Source: DisGeNET, all sources
Class: Disease or Syndrome

Score below 0.1, mostly text-mined (30):
- C9orf72 (C9orf72-SMCR8 complex subunit)
- FMR1 (fragile X messenger ribonucleoprotein 1)
- GRN (granulin precursor)
- LY6E (lymphocyte antigen 6 family member E)
- ATXN2 (ataxin 2)
- VPS26A (VPS26 retromer complex component A)
- SMUG1 (single-strand-selective monofunctional uracil-DNA glycosylase 1)
- LRRK2 (leucine rich repeat kinase 2)
- APOE (apolipoprotein E)
- CSF1R (colony stimulating factor 1 receptor)
- LGALS1 (galectin 1)
- MAPT (microtubule associated protein tau)
- ATXN3 (ataxin 3)
- MSMB (microseminoprotein beta)
- PRKN (parkin RBR E3 ubiquitin protein ligase)
- PRNP (prion protein (Kanno blood group))
- PSPN (persephin)
- PSPH (phosphoserine phosphatase)
- REG1A (regenerating family member 1 alpha)
- SNCA (synuclein alpha)
- STXBP3 (syntaxin binding protein 3)
- TBP (TATA-box binding protein)
- PLA2G6 (phospholipase A2 group VI)
- SYNJ1 (synaptojanin 1)
- RIDA (reactive intermediate imine deaminase A)
- CIT (citron rho-interacting serine/threonine kinase)
- ATP13A2 (ATPase cation transporting 13A2)
- VPS35 (VPS35 retromer complex component)
- BPIFA2 (BPI fold containing family A member 2)
- ATXN8 (ataxin 8)

UMLS: C4302185
